GO term: UDP phosphatase activity
Species: Danio rerio
Database: Gene Ontology annotations
Description: Catalysis of the reaction: UDP + H2O = UMP + phosphate.
Identifier: GO:0045134
Synonyms: UDP phosphohydrolase activity; uridine-diphosphatase activity
Parent terms: is a nucleoside diphosphate phosphatase activity
Aspect: molecular function
Evidence codes: IBA biological aspect of ancestor

Genes annotated directly: enables, IBA (6):
entpd4, cant1b, entpd5a, entpd2a.2, entpd2b, entpd8
